# DOCK2 deficiency

Organism: Homo sapiens
Source: GenCC gene-disease validity submissions

Genes (1):
- DOCK2 (dedicator of cytokinesis 2): definitive (autosomal recessive, Ambry Genetics); definitive (autosomal recessive, ClinGen) PMID:10559471 PMID:11518968; strong (autosomal recessive, Labcorp Genetics (formerly Invitae)) PMID:11518968 PMID:26083206; supportive (autosomal recessive, Orphanet) PMID:26083206; 2 more

Identifier: MONDO:0014637
